positive regulation of phagocytosis (GO:0050766)
Homo sapiens, miEAA, GO Annotations mature

microRNAs (3):
- hsa-miR-17-5p
- hsa-miR-20a-5p
- hsa-miR-183-5p
